Organism: Candida dubliniensis CD36
Source: Gene Ontology annotations
Aspect: molecular function
Evidence codes: IEA electronic annotation

Genes annotated directly (2):
- SMC1 (cohesin subunit): contributes to, IEA
- SMC3 (cohesin subunit): contributes to, IEA

GO term: ATP-dependent topological DNA co-entrapment activity
A DNA binding activity in which a protein complex interacts with at least one DNA duplex to encircle the DNA molecules with a loose fitting ring.
Identifier: GO:0061776
Synonyms: ATP-dependent ring closure activity
Parent terms: is a double-stranded DNA binding
